Organism: Drosophila melanogaster
Source: Alliance of Genome Resources disease annotations
Evidence codes: IEA electronic annotation

Associated genes (1):
- Hmt4-20 (Histone methyltransferase 4-20): implicated via orthology, IEA based on KMT5B (Hsa)

Disease: autosomal dominant intellectual developmental disorder 51
An autosomal dominant intellectual developmental disorder that has material basis in heterozygous mutation in the KMT5B gene on chromosome 11q13.
Identifier: DOID:0080232
Synonyms: autosomal dominant mental retardation 51; INTELLECTUAL DISABILITY, AUTOSOMAL DOMINANT 51; KMT5B-RELATED CONDITION; KMT5B-RELATED DISORDERS; MRD51
Parent terms: is a autosomal dominant intellectual developmental disorder
